Organism: Homo sapiens
Source: Enrichr library PheWeb 2019
Set type: genes mapped to variants associated with a trait
Resource: http://pheweb.sph.umich.edu/

Genes (33):
- TSC2 (TSC complex subunit 2)
- RETSAT (retinol saturase)
- TMEM92 (transmembrane protein 92)
- NEDD4 (NEDD4 E3 ubiquitin protein ligase)
- SULT1A1 (sulfotransferase family 1A member 1)
- TPK1 (thiamin pyrophosphokinase 1)
- INO80 (INO80 complex ATPase subunit)
- CACNA2D1 (calcium voltage-gated channel auxiliary subunit alpha2delta 1)
- BCOR (BCL6 corepressor)
- TMEM105 (TMEM105 long non-coding RNA)
- AL445989.1
- LRRC4C (leucine rich repeat containing 4C)
- CHORDC1 (cysteine and histidine rich domain containing 1)
- GREB1 (growth regulating estrogen receptor binding 1)
- LZTS1 (leucine zipper tumor suppressor 1)
- MGMT (O-6-methylguanine-DNA methyltransferase)
- IGSF21 (immunoglobin superfamily member 21)
- ZNF407 (zinc finger protein 407)
- SEMA3D (semaphorin 3D)
- TCF12 (transcription factor 12)
- NCAM2 (neural cell adhesion molecule 2)
- SULT1A2 (sulfotransferase family 1A member 2)
- YWHAZ (tyrosine 3-monooxygenase/tryptophan 5-monooxygenase activation protein zeta)
- CLVS1 (clavesin 1)
- SGF29 (SAGA complex associated factor 29)
- MCHR2 (melanin concentrating hormone receptor 2)
- SRSF6 (serine and arginine rich splicing factor 6)
- CHAC1 (ChaC glutathione specific gamma-glutamylcyclotransferase 1)
- IL27 (interleukin 27)
- ALK (ALK receptor tyrosine kinase)
- ELAVL2 (ELAV like RNA binding protein 2)
- LDHC (lactate dehydrogenase C)
- LRATD2 (LRAT domain containing 2)

Gene set: Effects radiation NOS
